cataract 3 multiple types
Rattus norvegicus, Alliance of Genome Resources disease annotations

A cataract that has material basis in heterozygous mutation in the beta-B2-crystallin gene (CRYBB2) on chromosome 22q11.

Identifier: DOID:0110269
Synonyms: cataract 3 multiple types with or without microcornea; Cataract, Congenital, Blue Dot Type, 2; CTRCT3
Parent terms: is a autosomal dominant disease; is a cataract
Evidence codes: IEA electronic annotation

Associated genes (1):
- Crybb2 (crystallin, beta B2): implicated via orthology, IEA based on CRYBB2 (Hsa), Crybb2 (Mmu)
